# regulation of endodeoxyribonuclease activity (GO:0032071)

Organism: Mus musculus
Source: miEAA, GO Annotations indirect mature

microRNAs (12):
mmu-miR-34a-5p, mmu-miR-195a-5p, mmu-miR-199a-5p, mmu-miR-146b-5p, mmu-miR-138-5p, mmu-miR-217-5p, mmu-miR-29b-3p, mmu-miR-204-5p, mmu-miR-7b-5p, mmu-miR-9-5p, mmu-miR-22-3p, mmu-miR-200a-3p
